SUPV3L1 (Homo sapiens): relations recorded in curated interaction databases

SUPV3L1 interacts with AARS2 (BioGRID) [PMID 34079125]; ADAP1 (HPRD) [PMID 16176273]; AFG3L2 (BioGRID) [PMID 33961781]; ANLN (BioGRID) [PMID 31586073]; ANPEP (BioGRID) [PMID 35831314]; ARMC1 (BioGRID) [PMID 35831314]; ARRB1 (BioGRID) [PMID 35831314]; AUH (BioGRID) [PMID 32877691]; BCAR1 (BioGRID) [PMID 33001583]; BHLHA15 (IntAct/BioGRID) [PMID 28514442, 33961781]; BIRC3 (BioGRID) [PMID 30948266]; C1QBP (BioGRID) [PMID 32877691]; CDC5L (BioGRID) [PMID 20467437]; CDKN2AIP (BioGRID) [PMID 33961781]; CLIC4 (BioGRID) [PMID 35831314]; CLPP (BioGRID) [PMID 31056398, 32628020]; COX8A (BioGRID) [PMID 34079125]; CS (BioGRID) [PMID 34079125]; CUL3 (IntAct/BioGRID) [PMID 21145461]; DDX28 (BioGRID) [PMID 32877691]; DDX54 (BioGRID) [PMID 33961781]; DHX30 (BioGRID) [PMID 32877691]; DNAJC17 (BioGRID) [PMID 35831314]; DSCAM (IntAct) [PMID 35914814]; EIF4ENIF1 (BioGRID) [PMID 34133714].
SUPV3L1 interacts with ELAVL1 (BioGRID) [PMID 19322201]; ELAVL2 (IntAct/BioGRID) [PMID 28514442, 33961781]; ERAL1 (BioGRID) [PMID 33961781]; EXD2 (BioGRID) [PMID 32877691]; FAM120A (BioGRID) [PMID 33961781]; FASTKD2 (BioGRID) [PMID 32877691]; FASTKD5 (BioGRID) [PMID 32877691]; FHIP2B (IntAct) [PMID 34882091]; GATD3 (BioGRID) [PMID 32877691]; GFM1 (BioGRID) [PMID 32877691]; GFUS (BioGRID) [PMID 35831314]; GRSF1 (BioGRID) [PMID 29395067, 32877691]; HINT2 (BioGRID) [PMID 32877691]; HMGA2 (BioGRID) [PMID 33961781]; HNF1A (BIND) [PMID 14988562]; HNF4A (BIND) [PMID 14988562]; HNRNPA1 (IntAct/BioGRID) [PMID 26186194, 28514442]; HNRNPC (BioGRID) [PMID 33961781]; HNRNPCL1 (BioGRID) [PMID 33961781]; HNRNPDL (IntAct/BioGRID) [PMID 26186194, 28514442, 33961781]; HNRNPF (IntAct/BioGRID) [PMID 28514442]; HNRNPH2 (BioGRID) [PMID 33961781]; HNRNPU (BioGRID) [PMID 33961781]; HNRNPUL2 (BioGRID) [PMID 33961781]; HSPA8 (BioGRID) [PMID 32687490].
SUPV3L1 interacts with HSPD1 (IntAct/BioGRID) [PMID 29568061]; IFIT5 (BioGRID) [PMID 35831314]; IGF2BP3 (BioGRID) [PMID 33961781]; ILF2 (BioGRID) [PMID 33961781]; IMMP2L (IntAct/BioGRID) [PMID 31617661]; INPP1 (BioGRID) [PMID 35831314]; KCTD9 (BioGRID) [PMID 35831314]; LIN28A (BioGRID) [PMID 33961781]; LINC02910 (BioGRID) [PMID 33961781]; LRPPRC (BioGRID) [PMID 32877691]; LRRK2 (IntAct) [PMID 31046837]; LZTS2 (IntAct/BioGRID) [PMID 25416956]; MAGEB6 (IntAct/BioGRID) [PMID 32296183]; MCTS1 (BioGRID) [PMID 33961781]; MDH2 (BioGRID) [PMID 32877691]; METTL17 (BioGRID) [PMID 32877691]; MGST3 (IntAct) [PMID 29568061]; MRM1 (BioGRID) [PMID 29568061]; MRPL11 (BioGRID) [PMID 32877691]; MRPL2 (BioGRID) [PMID 33961781]; MRPL58 (IntAct/BioGRID) [PMID 20186120, 32877691]; MRPS11 (IntAct/BioGRID) [PMID 28514442]; MRPS12 (BioGRID) [PMID 32877691]; MRPS17 (BioGRID) [PMID 33961781]; MRPS18B (BioGRID) [PMID 33961781].
SUPV3L1 interacts with MRPS18C (BioGRID) [PMID 33961781]; MRPS2 (BioGRID) [PMID 33961781]; MRPS23 (BioGRID) [PMID 33961781]; MRPS25 (BioGRID) [PMID 33961781]; MRPS26 (BioGRID) [PMID 32877691]; MRPS27 (BioGRID) [PMID 33961781]; MRPS34 (IntAct/BioGRID) [PMID 28514442, 33961781]; MRPS6 (BioGRID) [PMID 33961781]; MRPS9 (BioGRID) [PMID 33961781]; MRRF (BioGRID) [PMID 32877691]; MTERF3 (BioGRID) [PMID 32877691]; MTIF2 (BioGRID) [PMID 32877691]; MTIF3 (BioGRID) [PMID 32877691]; MTRES1 (BioGRID) [PMID 32877691]; MTRF1 (BioGRID) [PMID 32877691]; MTRF1L (BioGRID) [PMID 32877691]; MTRFR (BioGRID) [PMID 32877691]; MYC (BioGRID) [PMID 29467282, 35013218]; MYCN (BioGRID) [PMID 35013218]; NTRK1 (BioGRID) [PMID 25921289]; PAIP1 (BioGRID) [PMID 33961781]; PARL (IntAct/BioGRID) [PMID 31617661]; PDHA1 (BioGRID) [PMID 34079125]; PDK1 (IntAct/BioGRID) [PMID 29568061]; PMPCA (BioGRID) [PMID 32877691].
SUPV3L1 interacts with PNPT1 (IntAct/BioGRID) [PMID 28514442, 33961781]; PRKN (BioGRID) [PMID 35509820]; PRR3 (BioGRID) [PMID 33961781]; RBFOX2 (BioGRID) [PMID 34133714]; RBM3 (IntAct/BioGRID) [PMID 28514442, 33961781]; RBM42 (IntAct/BioGRID) [PMID 28514442]; RBM47 (BioGRID) [PMID 33961781]; RBMS2 (BioGRID) [PMID 33961781]; RPUSD4 (BioGRID) [PMID 32877691]; SERBP1 (BioGRID) [PMID 33961781]; SERF2 (BioGRID) [PMID 33961781]; SMAD4 (BioGRID) [PMID 31932471]; SNW1 (IntAct) [PMID 20467437]; SOX2 (BioGRID) [PMID 34732716]; SRSF3 (BioGRID) [PMID 33961781]; SRSF7 (BioGRID) [PMID 33961781]; SSBP1 (BioGRID) [PMID 32877691]; STT3B (IntAct) [PMID 35384245]; TBRG4 (BioGRID) [PMID 32877691]; TFAM (BioGRID) [PMID 32877691]; TNFAIP6 (BioGRID) [PMID 33961781]; TRAP1 (BioGRID) [PMID 34079125]; TRIM67 (BioGRID) [PMID 36215168]; TRMT61B (IntAct/BioGRID) [PMID 29568061]; TRUB2 (BioGRID) [PMID 32877691].
SUPV3L1 interacts with TSFM (BioGRID) [PMID 32877691]; TUFM (BioGRID) [PMID 32877691]; TYRO3 (IntAct/BioGRID) [PMID 35384245]; USP9X (IntAct/BioGRID) [PMID 28514442, 33961781]; VWA8 (BioGRID) [PMID 32877691]; WASF3 (IntAct/BioGRID) [PMID 28514442]; WIF1 (BioGRID) [PMID 33961781]; YARS2 (BioGRID) [PMID 33961781]; ZMAT3 (IntAct/BioGRID) [PMID 26186194, 28514442]; ZMAT4 (BioGRID) [PMID 33961781]; ZNF346 (BioGRID) [PMID 33961781]; ZNF703 (IntAct/BioGRID) [PMID 28514442, 33961781]; ZRANB1 (BioGRID) [PMID 35944360].
SUPV3L1 is in a complex with PNPT1 (IntAct) [PMID 14681455, 19509288, 30301808].